Disease: intestinal atresia
Species: Homo sapiens
Database: Alliance of Genome Resources disease annotations
Description: Congenital obliteration of the lumen of the intestine, with the ILEUM involved in 50% of the cases and the JEJUNUM and DUODENUM following in frequency. It is the most frequent cause of INTESTINAL OBSTRUCTION in NEWBORNS. (From Stedman, 25th ed)
Identifier: DOID:10486
Synonyms: apple peel intestinal atresia; apple peel small bowel syndrome; Apple Peel Syndrome; Apple Peel Syndromes; Congenital Intestinal Atresia; Congenital Intestinal Atresias
Parent terms: is a intestinal disease; is a Digestive System Abnormalities
Child terms with annotated genes: Stromme syndrome (1); multiple intestinal atresia (1)
Evidence codes: IAGP association of genotype and phenotype; IEA electronic annotation

Associated genes (12):
- ACTG2 (actin gamma 2, smooth muscle): implicated via orthology, IEA based on ACT1 (Sce)
- FGFR2 (fibroblast growth factor receptor 2): implicated via orthology, IEA based on Fgfr2 (Mmu)
- ACTL7A (actin like 7A): implicated via orthology, IEA based on ACT1 (Sce)
- ACTG1 (actin gamma 1): implicated via orthology, IEA based on ACT1 (Sce)
- FGF10 (fibroblast growth factor 10): implicated via orthology, IEA based on Fgf10 (Mmu)
- ACTBL2 (actin beta like 2): implicated via orthology, IEA based on ACT1 (Sce)
- ACTA1 (actin alpha 1, skeletal muscle): implicated via orthology, IEA based on ACT1 (Sce)
- POTEKP (POTE ankyrin domain family member K, pseudogene): implicated via orthology, IEA based on ACT1 (Sce)
- ACTA2 (actin alpha 2, smooth muscle): implicated via orthology, IEA based on ACT1 (Sce)
- PI4KA (phosphatidylinositol 4-kinase alpha): implicated, IAGP
- ACTC1 (actin alpha cardiac muscle 1): implicated via orthology, IEA based on ACT1 (Sce)
- ACTB (actin beta): implicated via orthology, IEA based on ACT1 (Sce)

Further genes annotated to more specific terms (2):
- TTC7A (tetratricopeptide repeat domain 7A)
- CENPF (centromere protein F)
